Organism: Homo sapiens
Source: Probes & Drugs

Targets (10):
- MAPK9 (mitogen-activated protein kinase 9): inhibitor; biochemical pActivity 5.99
- HSP90AA1 (heat shock protein 90 alpha family class A member 1): inhibitor; biochemical pActivity 5.66
- MAPKAPK2 (MAPK activated protein kinase 2): inhibitor; biochemical pActivity 7.61
- MAPK11 (mitogen-activated protein kinase 11): inhibitor; biochemical pActivity 6.54
- MAPK14 (mitogen-activated protein kinase 14): inhibitor; biochemical pActivity 7.66
- CSNK1D (casein kinase 1 delta): inhibitor; biochemical pActivity 6.97
- CSNK1A1 (casein kinase 1 alpha 1): inhibitor; biochemical pActivity 6.38
- CSNK1E (casein kinase 1 epsilon): inhibitor; biochemical pActivity 6.79
- GSK3A (glycogen synthase kinase 3 alpha): biochemical pActivity 6.39
- GSK3B (glycogen synthase kinase 3 beta): biochemical pActivity 6.39

Compound: SB-333613
